Organism: Arabidopsis thaliana
Source: miEAA, miRBase Family precursor

microRNAs (4):
- ath-MIR171a
- ath-MIR170
- ath-MIR171c
- ath-MIR171b

microRNA set: MIR171 1
